Bcl11b (B cell leukemia/lymphoma 11B)
Mus musculus, TFLink, small-scale evidence

Targets (9):
- Cdkn1b (cyclin dependent kinase inhibitor 1B): chromatin immunoprecipitation assay, inferred by curator [GTRD, TRRUST]; PMID 17369851, 29087512, 27924024
- Notch1 (notch 1): chromatin immunoprecipitation assay, inferred by curator [GTRD, TRRUST]; PMID 27924024, 29087512, 23015591
- Foxp3 (forkhead box P3): chromatin immunoprecipitation assay, inferred by curator [GTRD, TRRUST]; PMID 27924024, 29087512, 21875956
- Ahr (aryl-hydrocarbon receptor): inferred by curator [TRRUST]; PMID 29087512, 26231117
- Il10 (interleukin 10): inferred by curator [TRRUST]; PMID 29087512, 21875956
- Zbtb7b (zinc finger and BTB domain containing 7B): chromatin immunoprecipitation assay, inferred by curator [GTRD, TRRUST]; PMID 29087512, 27924024, 20544728
- Bcl2l1 (BCL2-like 1): chromatin immunoprecipitation assay, inferred by curator [GTRD, TRRUST]; PMID 17369851, 29087512, 27924024
- Runx3 (runt related transcription factor 3): chromatin immunoprecipitation assay, inferred by curator [GTRD, TRRUST]; PMID 29087512, 27924024, 20544728
- Gfi1 (growth factor independent 1 transcription repressor): inferred by curator [TRRUST]; PMID 29087512, 26231117
